# alpha3IA

Organism: Homo sapiens
Source: Probes & Drugs

Targets (6):
- GABRA1 (gamma-aminobutyric acid type A receptor subunit alpha1): cellular pActivity 5.99
- GABRA2 (gamma-aminobutyric acid type A receptor subunit alpha2): cellular pActivity 6.5
- GABRA3 (gamma-aminobutyric acid type A receptor subunit alpha3): cellular pActivity 7.1
- GABRA5 (gamma-aminobutyric acid type A receptor subunit alpha5): cellular pActivity 6.41
- GABRB3 (gamma-aminobutyric acid type A receptor subunit beta3): cellular pActivity 7.1
- GABRG2 (gamma-aminobutyric acid type A receptor subunit gamma2): cellular pActivity 7.1
